Organism: Homo sapiens
Source: DSigDB
Evidence: approved drug, PubChem bioassay activity

Targets (16):
- GABRA1 (gamma-aminobutyric acid type A receptor subunit alpha1)
- GABRA2 (gamma-aminobutyric acid type A receptor subunit alpha2)
- GABRA3 (gamma-aminobutyric acid type A receptor subunit alpha3)
- GABRA4 (gamma-aminobutyric acid type A receptor subunit alpha4)
- GABRA5 (gamma-aminobutyric acid type A receptor subunit alpha5)
- GABRA6 (gamma-aminobutyric acid type A receptor subunit alpha6)
- GABRB1 (gamma-aminobutyric acid type A receptor subunit beta1)
- GABRB2 (gamma-aminobutyric acid type A receptor subunit beta2)
- GABRB3 (gamma-aminobutyric acid type A receptor subunit beta3)
- GABRD (gamma-aminobutyric acid type A receptor subunit delta)
- GABRE (gamma-aminobutyric acid type A receptor subunit epsilon)
- GABRG1 (gamma-aminobutyric acid type A receptor subunit gamma1)
- GABRG2 (gamma-aminobutyric acid type A receptor subunit gamma2)
- GABRG3 (gamma-aminobutyric acid type A receptor subunit gamma3)
- GABRP (gamma-aminobutyric acid type A receptor subunit pi)
- GABRQ (gamma-aminobutyric acid type A receptor subunit theta)

Compound: quazepam
